skeletal muscle organ development
Homo sapiens, miEAA, miRPathDB GO Biological process mature

microRNAs (18):
hsa-miR-128-1-5p hsa-miR-27a-3p hsa-miR-6872-5p hsa-miR-590-5p hsa-miR-29b-3p hsa-miR-125a-5p hsa-miR-29a-3p hsa-miR-4260 hsa-miR-4791 hsa-miR-128-3p hsa-miR-574-3p hsa-miR-212-3p hsa-miR-3201 hsa-miR-200c-3p hsa-miR-27b-3p hsa-miR-339-3p hsa-miR-9-5p hsa-miR-494-3p
